Organism: Homo sapiens
Source: Harmonizome dataset TargetScan Predicted Nonconserved microRNA Targets
Set type: microRNA
Association: target gene-microRNA associations predicted using nonconserved miRNA seed sequences
Measurement: association by computational motif search

Genes (654):
TTYH2, MAEA, KAZN, CIT, PUS7L, C3orf62, FAM218A, SNED1, USP48, ACKR5, HECW2, ACTN1, REP15, FLRT1, GBA3, EPB42, COXFA4L3, STRIP1, ARL3, ECSCR, EID1, GPM6B, C1orf115, RGS1, RFPL4B,
PDZK1, JAGN1, WDR3, MYCBP, ZNF766, PTPRQ, NPC1, MYDGF, WDR45, DGKH, TPR, SP1, SLC37A3, ENAH, P2RY10, TXLNB, GLRA1, LGR6, ZNF248, KLHL5, CNTNAP5, REG3G, WEE2, MRPL2, CALCA,
CKLF, PFKM, PNP, RABEP1, MAGEB18, AJUBA, PRMT3, C19orf73, REG4, PXDNL, SERTAD2, NXPH2, PIGY, NDST3, CCSER1, H2BC18, ZNF705A, CARD8, ZNF441, MTA2, PHC1, PATE2, PDX1, ANO5, ANO2,
GLT8D2, PLEKHA3, PLG, SSX3, ZNF705D, F5, SERPINE1, PAG1, DDX17, CTSC, SEC22C, MCHR2, MYCT1, EMC2, ANGPTL7, PINK1, FER1L6, LUZP6, HOXB7, ZC4H2, SCRN2, SLC22A12, TET2, BRINP2, SUCO,
CTXN3, CSRP2, XCL1, ARIH2, AVPI1, RAB13, GAPDH, PER2, DENND4A, FBXL2, CBY1, MRFAP1L1, SEC24D, GPNMB, NCKAP5, ACTR3, XKR8, LTBP1, CHERP, PACRG, THRB, MNAT1, MAPKAP1, RBBP7, RPN1,
MAP10, MCCD1, LSM14B, PCDH11X, REG3A, GDPD2, CDK9, OPRM1, ANKRD20A3P, GPR107, IL7R, HUNK, TIMELESS, ADPRH, SIAE, ATG12, ATP8B4, NSD2, ESR2, MRM2, CLPB, TCAF1, FADS1, WSB2, KDM4C,
RDH8, GPR146, PGPEP1, IVL, TRIM44, IPO7, CYFIP2, KCNC2, TNFAIP2, FAM221B, CHP2, MLX, B3GALT4, HIPK1, ST7L, SQLE, GALNT6, DPF3, ANKS4B, ZNF761, RDX, SPAG17, TBC1D15, IPO13, CC2D1B,
PCDH11Y, DOCK10, KBTBD13, TMEM209, SERTM1, EHD1, GALNT3, KITLG, TMEM161B, TOMM40L, CDC50B, MYO5B, DEXI, GPAT3, MFSD6, ARL11, CCDC40, PAGR1, MRPL15, MRPS18B, PRDM9, STK38, ABLIM3, SMKR1, IGFBP2,
GFPT2, ERMAP, PFKFB2, APCDD1L, NCAM1, CHORDC1, TGM7, CPXM2, SMIM14, IQSEC3, METAP1D, CNR2, MUC21, RNFT2, ZNF667, TVP23C, CD160, OR9Q1, CRKL, PDZRN3, EOLA1, HEY2, BBS4, SART1, MARCHF3,
HLA-DPA1, YAF2, DGAT2, PXDN, CYRIA, PCGF6, NKD1, TXNDC17, GRM1, MAFK, HOXB3, ORMDL2, TARDBP, DNAJB2, JADE3, FNBP1L, RBFOX2, PCSK6, DDC, NEUROG2, SGTA, JMJD4, RBM12, VIP, NDRG2,
CYP27C1, TNFRSF13B, FGF20, RNF215, MAP9, LRRC4, SORL1, ACP1, PCYOX1L, AMIGO1, ANKMY2, ISM1, FAM184A, ACTRT3, ITPK1, TRIM37, IFNGR2, TRIM9, SSR3, BRINP3, FAM120AOS, FOXD2, RCOR2, BCAR1, RCC1L,
JCAD, DNASE1, MBD1, CACHD1, SPTLC1, PROP1, GRAMD1C, RBM19, CDK12, GYPA, SEMA4B, ZNF684, RAB21, METAP1, TRNAU1AP, TDRKH, C11orf21, ZNF460, CSMD2, MAK16, HRNR, SEMA4D, TUBB4A, GARIN1B, ZNF106,
DIO1, SLBP, CA3, NFKBIE, AQP3, SCTR, FKBP11, CYP2A6, CTC1, HPSE2, ADCY6, AOC2, STAG3L2, STAG3L3, CYP2A7, INPP4B, KIF14, RBMXL2, RND3, ZC3H14, PMM2, TSPYL6, SNAI2, TRAK2, MAN2B2,
XKRX, ELF1, KLRK1, S1PR3, FAM120C, KRTAP10-11, ARHGAP29, TIGD3, ZNF543, CMPK1, JADE1, WHRN, SLC13A5, ZFAND2B, EXTL1, KLHL3, SPOP, RSPO3, PEX13, ANKRD22, TMEM250, PLXNB1, ANKRD65, PDE6A, LMNTD1,
ZNF787, MYD88, CCDC171, FCAMR, TJP2, RUBCN, KLRC4-KLRK1, FAM9A, ILRUN, PDGFC, RFLNB, NAA40, TMEM18, HCAR3, IDH3B, CPOX, TPCN2, ALKBH8, PRKCA, FAM217B, HYOU1, CREG1, C19orf18, NDFIP2, RNF213,
CENPP, C15orf62, ERC1, MYPN, HEG1, CASP7, CHST15, ZNF708, TMEM132D, NR2F2, C19orf48P, SELL, ANTXR2, LHFPL3, PHOX2B, EP300, ZNF234, EPN2, GPR4, POLR3A, MAGEB1, EPB41L2, ZNF580, HSDL1, GSK3A,
CCNE1, FAM151B, ZNF518A, PAFAH2, FKBP3, ZBED10P, GABRE, MELTF, SLFN14, LINC03040, SLC26A11, HCAR2, PRIM2, FBXO17, WDR82, ZNF92, NFKBIZ, FCHSD2, RAB40B, FCRL3, MTPN, FABP2, LSM14A, ERG, ODF2,
MYOCD, TLCD5, ADAMTS9, CCDC117, ZNF516, PET117, POPDC1, CRIPAK, HGF, POC1B-GALNT4, CUX1, ATL3, LRRC32, SH3RF3, SLA, TRIM31, B3GALT6, TCF7, WNT5B, ENDOV, ASPH, DELEC1, CASC3, CLDN11, TIMM50,
CRISP1, GALNT4, CCDC86, ADGRG6, OCRL, TMEM263, MCTS1, PRRX1, METAP2, ZNF326, DTX1, PLEKHH1, TIGD5, BATF2, SLC24A4, LURAP1, PALM2AKAP2, SHC4, KCTD7, MEDAG, PEX3, PTPN1, GNS, CBX3, ZNF221,
KCNK17, NCAPH, B3GAT2, NIPAL2, BCAP29, MUC13, GRID2IP, SREBF1, CAGE1, LAGE3, ATG5, ANKRD28, SEL1L3, ADAMTS16, SIK2, POLR1B, FNDC9, CELF2, IL20RB, XYLB, SGCD, MIOS, SPG7, PITRM1, ABCC5,
LCORL, PTGIR, ARMC7, KCNMB3, ZCCHC2, CBLL1, CLIC6, PAPPA2, ZNF619, NRGN, RPL13A, CYB5R3, UGT2A2, IGF2R, MOB3B, PRDM1, PCMTD2, SCYL2, UBTF, COG2, STOML3, MFRP, GCNT2, MROH9, TEAD4,
PHACTR4, SAT2, GPR35, PNMA5, TULP4, SLC27A6, LAMA2, GOLGA1, PRP4K, CCPG1, TRIM39, CABP5, EPPIN, VPREB1, ADIPOR1, NOL4L, NOSTRIN, TRIM6, OLFML1, DAPP1, RRAGD, RPS23, MGAM, PLCXD2, TBXA2R,
BAG4, CLEC4E, HTR1F, UGT2A1, SLC6A20, TMEM50A, DPP9-AS1, EPB41L5, ATP10D, NPVF, CEP57L1, FOXD4L4, ZNF680, ABI2, TAF4B, NIN, SF3B1, ZNF410, MRPS9, MFSD6L, PPP1R1A, KCNH3, ZDHHC2, SLMAP, CHST7,
PLAT, NUP50, RAD54L2, TMEM26, ULK2, ADAMTS6, DPPA2, TMEM121B, INA, DNAJC27, CACNB1, ARPP21, FCRL5, SIRT5, STBD1, CRX, SLC16A1, GAL3ST4, NT5E, UQCRQ, ZNF185, GOLGA4, SAYSD1, CTCFL, PTPRT,
DTNBP1, UNG, MTCP1, CHRNA1, EPHB1, CYYR1, AFAP1L2, NALF1, TWNK, CYP1A1, TMPRSS11B, DNAJC12, PLPP4, SELE, PROM2, TMEM39A, ZFP30, MGAT3, IBTK, BIN3, UNC5D, PUM2, KRTAP1-3, PGM3, ACVRL1,
KRT77, MATCAP1, XRCC6, OAZ2, FAM107B, FBXO22, ZDHHC17, MRAP, FOXD4L5, ISL1, CAPRIN1, CFAP61, FHIP1A, DLC1, NGRN, GPBP1, ERG28, RIPK3, SETD7, HS3ST5, EBF1, TEDDM1, PAPOLB, CES5A, KCNK1,
LRAT, CNTNAP2, CYTH1, WNK3

Gene set: hsa-miR-1236
microRNA 1236. microRNAs (miRNAs) are short (20-24 nt) non-coding RNAs that are involved in post-transcriptional regulation of gene expression in multicellular organisms by affecting both the stability and translation of mRNAs. miRNAs are transcribed by RNA polymerase II as part of capped and polyadenylated primary transcripts (pri-miRNAs) that can be either protein-coding or non-coding. The primary transcript is cleaved by the Drosha ribonuclease III enzyme to produce an approximately 70-nt stem-loop precursor miRNA (pre-miRNA), which is further cleaved by the cytoplasmic Dicer ribonuclease to generate the mature miRNA and antisense miRNA star (miRNA*) products. The mature miRNA is incorporated into a RNA-induced silencing complex (RISC), which recognizes target mRNAs through imperfect base pairing with the miRNA and most commonly results in translational inhibition or destabilization of the target mRNA. The RefSeq represents the predicted microRNA stem-loop. [provided by RefSeq, Sep 2009] (NCBI Entrez Gene Database, 100302242)
Link: http://www.targetscan.org/cgi-bin/targetscan/vert_70/targetscan.cgi?mirg=hsa-miR-1236
